# hsa04666 Fc gamma R mediated phagocytosis

Organism: Homo sapiens
Source: miEAA, miRWalk Pathways mature

microRNAs (142):
hsa-let-7a-5p, hsa-let-7b-5p, hsa-let-7e-5p, hsa-let-7i-5p, hsa-miR-1-3p, hsa-miR-100-5p, hsa-miR-101-3p, hsa-miR-103a-3p, hsa-miR-106b-3p, hsa-miR-106b-5p, hsa-miR-107, hsa-miR-10a-5p, hsa-miR-10b-5p, hsa-miR-122-5p, hsa-miR-1224-5p, hsa-miR-1226-3p, hsa-miR-124-3p, hsa-miR-125a-5p, hsa-miR-125b-5p, hsa-miR-126-3p, hsa-miR-1260b, hsa-miR-128-3p, hsa-miR-129-1-3p, hsa-miR-1296-5p, hsa-miR-1301-3p,
hsa-miR-130a-3p, hsa-miR-132-3p, hsa-miR-133a-3p, hsa-miR-137-3p, hsa-miR-142-3p, hsa-miR-143-3p, hsa-miR-146a-5p, hsa-miR-146b-5p, hsa-miR-148b-3p, hsa-miR-149-3p, hsa-miR-149-5p, hsa-miR-155-5p, hsa-miR-15a-5p, hsa-miR-15b-5p, hsa-miR-16-5p, hsa-miR-17-3p, hsa-miR-17-5p, hsa-miR-181a-5p, hsa-miR-183-5p, hsa-miR-184, hsa-miR-185-5p, hsa-miR-186-5p, hsa-miR-18a-3p, hsa-miR-1914-3p, hsa-miR-192-5p,
hsa-miR-193b-3p, hsa-miR-193b-5p, hsa-miR-194-5p, hsa-miR-195-5p, hsa-miR-199a-3p, hsa-miR-200a-3p, hsa-miR-200b-3p, hsa-miR-204-5p, hsa-miR-205-5p, hsa-miR-20a-5p, hsa-miR-21-5p, hsa-miR-2116-3p, hsa-miR-215-5p, hsa-miR-216a-5p, hsa-miR-22-3p, hsa-miR-221-3p, hsa-miR-222-3p, hsa-miR-224-5p, hsa-miR-23b-3p, hsa-miR-24-2-5p, hsa-miR-24-3p, hsa-miR-25-3p, hsa-miR-26a-5p, hsa-miR-26b-5p, hsa-miR-28-5p,
hsa-miR-296-3p, hsa-miR-29a-3p, hsa-miR-29b-3p, hsa-miR-29c-3p, hsa-miR-302a-3p, hsa-miR-302b-3p, hsa-miR-302c-3p, hsa-miR-302d-3p, hsa-miR-30a-5p, hsa-miR-30c-2-3p, hsa-miR-30c-5p, hsa-miR-31-5p, hsa-miR-32-5p, hsa-miR-320a-3p, hsa-miR-320b, hsa-miR-324-3p, hsa-miR-324-5p, hsa-miR-326, hsa-miR-328-3p, hsa-miR-330-3p, hsa-miR-330-5p, hsa-miR-331-3p, hsa-miR-335-5p, hsa-miR-338-3p, hsa-miR-342-3p,
hsa-miR-346, hsa-miR-34a-5p, hsa-miR-3615, hsa-miR-373-3p, hsa-miR-375-3p, hsa-miR-376a-3p, hsa-miR-377-3p, hsa-miR-423-3p, hsa-miR-423-5p, hsa-miR-424-5p, hsa-miR-425-5p, hsa-miR-429, hsa-miR-449c-5p, hsa-miR-451a, hsa-miR-483-5p, hsa-miR-484, hsa-miR-497-5p, hsa-miR-505-3p, hsa-miR-519d-3p, hsa-miR-608, hsa-miR-610, hsa-miR-615-3p, hsa-miR-652-3p, hsa-miR-7-5p, hsa-miR-708-5p,
hsa-miR-744-3p, hsa-miR-744-5p, hsa-miR-766-3p, hsa-miR-769-3p, hsa-miR-769-5p, hsa-miR-877-3p, hsa-miR-877-5p, hsa-miR-9-5p, hsa-miR-92a-3p, hsa-miR-92b-3p, hsa-miR-93-3p, hsa-miR-93-5p, hsa-miR-940, hsa-miR-96-5p, hsa-miR-98-5p, hsa-miR-99b-3p, hsa-miR-99b-5p
